GO term: regulation of circadian sleep/wake cycle, wakefulness
Species: Bos taurus
Database: Gene Ontology annotations
Description: Any process that modulates the rate, frequency, or extent of the wakeful phase of the circadian sleep/wake cycle. The wakeful phase is the part of the circadian sleep/wake cycle where the organism is not asleep.
Identifier: GO:0010840
Parent terms: is a regulation of circadian sleep/wake cycle
Regulates: regulates circadian sleep/wake cycle, wakefulness
Aspect: biological process
Evidence codes: IEA electronic annotation

Genes annotated directly (1):
- HCRTR2 (hypocretin receptor 2): involved in, IEA
